TRIF (TICAM1)-mediated TLR4 signaling
Homo sapiens, Harmonizome dataset Reactome Pathways 2024

Link: https://reactome.org/PathwayBrowser/#/R-HSA-937061
Set type: pathway
Association: protein-pathway associations from curated pathways
Measurement: association by literature curation

Genes (109):
- TAB2 (TGF-beta activated kinase 1 (MAP3K7) binding protein 2)
- TANK (TRAF family member associated NFKB activator)
- BTRC (beta-transducin repeat containing E3 ubiquitin protein ligase)
- CHUK (component of inhibitor of nuclear factor kappa B kinase complex)
- TICAM2 (TIR domain containing adaptor molecule 2)
- IRAK2 (interleukin 1 receptor associated kinase 2)
- PPP2CB (protein phosphatase 2 catalytic subunit beta)
- LRRC14 (leucine rich repeat containing 14)
- FOS (Fos proto-oncogene, AP-1 transcription factor subunit)
- S100B (S100 calcium binding protein B)
- PPP2R1B (protein phosphatase 2 scaffold subunit Abeta)
- NFKBIB (NFKB inhibitor beta)
- UBE2V1 (ubiquitin conjugating enzyme E2 V1)
- FADD (Fas associated via death domain)
- FBXW11 (F-box and WD repeat domain containing 11)
- N4BP1 (NEDD4 binding protein 1)
- UBE2N (ubiquitin conjugating enzyme E2 N)
- TRAF3 (TNF receptor associated factor 3)
- MEF2C (myocyte enhancer factor 2C)
- PTPN11 (protein tyrosine phosphatase non-receptor type 11)
- MEF2A (myocyte enhancer factor 2A)
- NFKB2 (nuclear factor kappa B subunit 2)
- NKIRAS1 (NFKB inhibitor interacting Ras like 1)
- MAPK3 (mitogen-activated protein kinase 3)
- AGER (advanced glycosylation end-product specific receptor)
- NFKBIA (NFKB inhibitor alpha)
- UBB (ubiquitin B)
- NLRC5 (NLR family CARD domain containing 5)
- S100A12 (S100 calcium binding protein A12)
- CASP8 (caspase 8)
- UBE2D3 (ubiquitin conjugating enzyme E2 D3)
- PPP2CA (protein phosphatase 2 catalytic subunit alpha)
- PPP2R1A (protein phosphatase 2 scaffold subunit Aalpha)
- PPP2R5D (protein phosphatase 2 regulatory subunit B'delta)
- IKBKE (inhibitor of nuclear factor kappa B kinase subunit epsilon)
- RIPK3 (receptor interacting serine/threonine kinase 3)
- TIFA (TRAF interacting protein with forkhead associated domain)
- SAA1 (serum amyloid A1)
- UBE2D1 (ubiquitin conjugating enzyme E2 D1)
- RPS6KA2 (ribosomal protein S6 kinase A2)
- MAP2K7 (mitogen-activated protein kinase kinase 7)
- TLR4 (toll like receptor 4)
- CUL1 (cullin 1)
- RPS6KA5 (ribosomal protein S6 kinase A5)
- TAB1 (TGF-beta activated kinase 1 (MAP3K7) binding protein 1)
- ELK1 (ETS transcription factor ELK1)
- IKBKB (inhibitor of nuclear factor kappa B kinase subunit beta)
- MAP3K8 (mitogen-activated protein kinase kinase kinase 8)
- NKIRAS2 (NFKB inhibitor interacting Ras like 2)
- DUSP7 (dual specificity phosphatase 7)
- NOD1 (nucleotide binding oligomerization domain containing 1)
- TNIP2 (TNFAIP3 interacting protein 2)
- MAPK11 (mitogen-activated protein kinase 11)
- TICAM1 (TIR domain containing adaptor molecule 1)
- CREB1 (cAMP responsive element binding protein 1)
- IRAK1 (interleukin 1 receptor associated kinase 1)
- RPS6KA3 (ribosomal protein S6 kinase A3)
- MAP2K6 (mitogen-activated protein kinase kinase 6)
- DUSP3 (dual specificity phosphatase 3)
- LY96 (lymphocyte antigen 96)
- MAP3K7 (mitogen-activated protein kinase kinase kinase 7)
- DUSP6 (dual specificity phosphatase 6)
- DUSP4 (dual specificity phosphatase 4)
- RPS27A (ribosomal protein S27a)
- VRK3 (VRK serine/threonine kinase 3)
- MAPK7 (mitogen-activated protein kinase 7)
- MAPKAPK2 (MAPK activated protein kinase 2)
- SARM1 (sterile alpha and TIR motif containing 1)
- MAP2K3 (mitogen-activated protein kinase kinase 3)
- TRAF6 (TNF receptor associated factor 6)
- NLRX1 (NLR family member X1)
- MAPKAPK3 (MAPK activated protein kinase 3)
- MAPK10 (mitogen-activated protein kinase 10)
- CD14 (CD14 molecule)
- ALPK1 (alpha kinase 1)
- RIPK1 (receptor interacting serine/threonine kinase 1)
- BIRC2 (baculoviral IAP repeat containing 2)
- TRAF2 (TNF receptor associated factor 2)
- ATF2 (activating transcription factor 2)
- NFKB1 (nuclear factor kappa B subunit 1)
- SKP1 (S-phase kinase associated protein 1)
- IRF7 (interferon regulatory factor 7)
- RPS6KA1 (ribosomal protein S6 kinase A1)
- UBC (ubiquitin C)
- MAPK14 (mitogen-activated protein kinase 14)
- BIRC3 (baculoviral IAP repeat containing 3)
- MAPK9 (mitogen-activated protein kinase 9)
- OPTN (optineurin)
- USP18 (ubiquitin specific peptidase 18)
- UBA52 (ubiquitin A-52 residue ribosomal protein fusion product 1)
- TAB3 (TGF-beta activated kinase 1 (MAP3K7) binding protein 3)
- MAPK8 (mitogen-activated protein kinase 8)
- IRF3 (interferon regulatory factor 3)
- TBK1 (TANK binding kinase 1)
- ATF1 (activating transcription factor 1)
- NOD2 (nucleotide binding oligomerization domain containing 2)
- HMGB1 (high mobility group box 1)
- MAPK1 (mitogen-activated protein kinase 1)
- UBE2D2 (ubiquitin conjugating enzyme E2 D2)
- JUN (Jun proto-oncogene, AP-1 transcription factor subunit)
- RELA (RELA proto-oncogene, NF-kB subunit)
- RIPK2 (receptor interacting serine/threonine kinase 2)
- MAP2K4 (mitogen-activated protein kinase kinase 4)
- IKBKG (inhibitor of nuclear factor kappa B kinase regulatory subunit gamma)
- TP53 (tumor protein p53)
- USP14 (ubiquitin specific peptidase 14)
- IKBIP (IKBKB interacting protein)
- APP (amyloid beta precursor protein)
- MAP2K1 (mitogen-activated protein kinase kinase 1)
